microRNA set: GGUGGAC
Species: Mus musculus
Database: miEAA, miRBase Seed family mature

microRNAs (1):
mmu-miR-7672-5p
